WAY-613044
Homo sapiens, Probes & Drugs

Targets (7):
- FBXO3 (F-box protein 3): biochemical pActivity 4.7
- FTL (ferritin light chain): biochemical pActivity 4.25
- NPC1 (NPC intracellular cholesterol transporter 1): biochemical pActivity 5.5
- POLB (DNA polymerase beta): biochemical pActivity 4.05
- RAB9A (RAB9A, member RAS oncogene family): biochemical pActivity 5.4
- SMN1 (survival of motor neuron 1, telomeric): biochemical pActivity 5.25
- TGR: biochemical pActivity 4.3
